Organism: Homo sapiens
Source: Enrichr library Rare Diseases AutoRIF Gene Lists
Set type: genes associated with a disease
Resource: https://amp.pharm.mssm.edu/geneshot/

Genes (15):
ACADSB AUH ROGDI HMGCS2 FKBP14 MCC C3 APOE C2 ACAD8 INA HSD17B10 ABCA1 CBLC DHCR7

Set: Isobutyryl-CoA dehydrogenase deficiency
